Organism: Homo sapiens
Source: Harmonizome dataset GeneRIF Biological Term Annotations
Set type: biological term
Association: gene-biological term associations from literature-supported statements describing functions of genes
Measurement: association by literature curation

Genes (16):
BCAR1, C5, C7, DCC, MYO10, NTN1, NTNG1, NTNG2, PTK2, RGMA, RHOA, SFRP1, SRC, THBS1, UNC5B, UNC5C

Set: netrin
